GO term: negative regulation of macrophage proliferation
Species: Homo sapiens
Database: Gene Ontology annotations
Description: Any process that stops, prevents, or reduces the frequency, rate or extent of macrophage proliferation.
Identifier: GO:0120042
Parent terms: is a negative regulation of leukocyte proliferation; is a regulation of macrophage proliferation
Regulates: negatively regulates macrophage proliferation
Aspect: biological process
Evidence codes: ISS sequence or structural similarity

Genes annotated directly (1):
- IL33 (interleukin 33): acts upstream of or within, ISS (occurs in bone marrow macrophage)
